Transcription factor: PRDM4 (PR/SET domain 4)
Species: Homo sapiens
Database: ChEA3 tissue library, lymphatic
Content: genes co-expressed with the factor in samples of this tissue

Co-expressed genes (300):
FGF9, PPTC7, EZR, AC010733.5, MXI1, PATL1, OR7E26P, CTD-2017C7.3, ZHX2, BAZ1A, PRDM2, IGLV5-37, CYP2F2P, CD55, GNA13, ARID5B, ZSWIM6, RAB21, RNGTTP1, ATP5MFP6, ZNF165, BACH2, IGKJ4, RNF38, IGLJ3,
HIVEP2, RP1-267D11.1, SETD2, CCNI, IGHV2-26, TP53BP2, HLA-U, GATAD2B, RP4-612B18.3, HIVEP1, TPT1P10, REL, ZEB1, DNAJC19P5, GOLGA5P1, SMAD3, RPS12P27, ST6GALNAC4P1, CCR7, ETV3, SESN3, SOD1P1, IGLV2-28, RP11-537I16.2, SLAIN2,
PHLPP2, IDS, IGKJ3, IGLV2-18, EIF5AP3, LY9, FAM177A1P1, SERPINB9, IGKV2-24, MT1XP1, EIF2AK3, B4GALT1, NECTIN4-AS1, SUMO2P16, AC017078.1, KDM3A, SNX9, AC020550.7, IGLV2-5, USP24, PRRC2C, RP11-688D15.2, PGBD4P5, APOOP3, WAC,
OXSR1, KMT2A, EPCIP, SPEN, AC004824.1, AC004824.2, PRPS1P2, AC074338.4, P2RY10, KB-288A10.19, PIGCP1, SAP18P3, RP11-793H4.1, C12orf42, AP000936.1, TRAJ25, NSD3, IGKJ5, MTRNR2L10, QRSL1P3, IGKJ1, AIG1P1, AP000593.6, MLLT10, NDUFB1P2,
KLF3, RP11-397P13.6, AC024060.1, ZCCHC2, HMGN1P2, TAB2, RP11-452G18.1, AC131263.1, IGKV1-6, AC011999.1, CCSER2, FOXP1, KRTAP9-3, ELK4, PPP3CC, ATXN7, BRAF, CCNT1, CDR2, DNAJC21, OTUD4, AC005086.2, NR4A2, CTD-2370N5.3, TRAV12-1,
KAT6A, KMT2E, SIN3A, UBE2V1P1, WHAMM, RAB30, RPLP2, MTRNR2L6, RP11-697E2.10, PHACTR2P1, AFTPH, TNFAIP6, MTRNR2L2, VN1R83P, RAC1P7, RP11-434C1.5, IGLV9-49, DDX18, MTCO2P6, UBE2R2, ELF1, ETV6, RP11-14I17.1, AP000580.1, CXCL3,
RFX7, KLF3P2, IGKV5-2, TRBV24-1, ANKRD60, SCAF4, SNX25, SIPA1L1, CMA1, RPL39P28, HK2, TRAJ27, PABPC4, NFAT5, CTD-2339M3.1, RARS1P1, HSP90AB1, RP11-712B9.6, SERPINB2, CTD-2007N20.1, SLC2A3, RP11-62J1.3, RP13-977E11.1, CXCR4, CD44,
H2AZP1, RP4-666O22.3, NFE2L2, TCP11L2, CHRAC1, MTRNR2L11, RP11-1113L8.6, PIAS1, CTD-2010I16.1, SLC12A6, RP11-505P4.5, EP300, RLF, PABPC1, NIN, AGO2, IGKV1-8, BRPF3, HMGB1P7, PRXL2C, KDM6B, IGKV3D-7, RP11-731J8.1, DSC1, SNRPGP9,
ZNF398, CDC42SE2, NFATC2, TLK2, SP1, CDKN1B, CTD-2381F24.1, ZBTB10, MARK3P1, PELI1, ZDHHC2, TET2, BACH1, AC092066.6, GID4, MTCO3P10, POGZ, MTRNR2L8, CHD2, HIGD1AP17, RRAGC, COBLL1, ATXN7L1, ATXN2, DBIL5P,
RPL30, THAP2, IGKJ2, IGKV1OR2-3, RBM27, TICAM1, G3BP2, STC1, USP36, ZBTB21, RP11-158M2.6, IL1B, SEC24B, IGKV1OR2-108, PDE4B, BRD10, ZNF175, OR7A5, RPL36AP33, RNMT, ZNF609, NIPA2, FAM193A, ZSCAN12P1, DCAKD,
CCDC174, MIMS1, RP1-21O18.3, PHF3, HABP4, TENT4B, ICE1, ABLIM1, SETD5, BRAP, OR2M5, EDAR, RP11-392O18.2, H3P38, RP11-534L6.3, TRAV36DV7, GTF3AP2, CXCL5, ZXDB, RPL21P123, RP11-284B18.3, GPR183, NUP153, SMARCC1, TAF4B,
PLEKHA1, EBF1, TRBV7-1, RPS6KB1, CDK12, FEM1C, SUMO2P8, IMMP1LP2, AC018463.4, PCGF5, AL691477.1, CNST, IGKV3-20, STK4, RP1-128O3.5, ANKRD40, FXR1, RP11-603J24.9, SERTAD2, RP13-488H8.1, CACYBPP1, RP11-213G2.3, IGKV1-9, LRRC8C, RP11-539G18.1
